# Freckles

Organism: Homo sapiens
Source: Harmonizome dataset DisGeNET Gene-Phenotype Associations
Set type: phenotype
Association: gene-phenotype associations curated from genetic association studies
Measurement: genetic association by data aggregation from genome-wide association and other genetic association studies

Disorders of increased melanin pigmentation that develop without preceding inflammatory disease. (Experimental Factor Ontology, EFO_0003963)

Genes (45):
- MITF (melanocyte inducing transcription factor)
- PTPN11 (protein tyrosine phosphatase non-receptor type 11)
- TERF2IP (TERF2 interacting protein)
- ERCC4 (ERCC excision repair 4, endonuclease catalytic subunit)
- EIF6 (eukaryotic translation initiation factor 6)
- ERCC6 (ERCC excision repair 6, chromatin remodeling factor)
- BAP1 (BRCA1 associated deubiquitinase 1)
- ERCC5 (ERCC excision repair 5, endonuclease)
- ACD (ACD shelterin complex subunit and telomerase recruitment factor)
- XPC (XPC complex subunit, DNA damage recognition and repair factor)
- XPA (XPA, DNA damage recognition and repair factor)
- PRKAR1A (protein kinase cAMP-dependent type I regulatory subunit alpha)
- CDK4 (cyclin dependent kinase 4)
- TYR (tyrosinase)
- POT1 (protection of telomeres 1)
- SOX18 (SRY-box transcription factor 18)
- ERCC8 (ERCC excision repair 8, CSA ubiquitin ligase complex subunit)
- KIT (KIT proto-oncogene, receptor tyrosine kinase)
- FANCA (FA complementation group A)
- CDKN2A (cyclin dependent kinase inhibitor 2A)
- BRAF (B-Raf proto-oncogene, serine/threonine kinase)
- ERCC3 (ERCC excision repair 3, TFIIH core complex helicase subunit)
- CDKN2B (cyclin dependent kinase inhibitor 2B)
- ERCC2 (ERCC excision repair 2, TFIIH core complex helicase subunit)
- GPR143 (G protein-coupled receptor 143)
- BNC2 (basonuclin zinc finger protein 2)
- TERT (telomerase reverse transcriptase)
- ABCB6 (ATP binding cassette subfamily B member 6 (LAN blood group))
- DDB2 (damage specific DNA binding protein 2)
- RAF1 (Raf-1 proto-oncogene, serine/threonine kinase)
- MC1R (melanocortin 1 receptor)
- MGMT (O-6-methylguanine-DNA methyltransferase)
- ALDH2 (aldehyde dehydrogenase 2 family member)
- MAP3K7 (mitogen-activated protein kinase kinase kinase 7)
- TYRP1 (tyrosinase related protein 1)
- TRIO (trio Rho guanine nucleotide exchange factor)
- NF1 (neurofibromin 1)
- OCA2 (OCA2 melanosomal transmembrane protein)
- NBN (nibrin)
- HPS1 (HPS1 biogenesis of lysosomal organelles complex 3 subunit 1)
- IRF4 (interferon regulatory factor 4)
- TP63 (tumor protein p63)
- CDH3 (cadherin 3)
- UVSSA (UV stimulated scaffold protein A)
- PPP1CB (protein phosphatase 1 catalytic subunit beta)

Link: https://www.disgenet.org/browser/0/1/0/C0016689
